Gene list: HSPA8
Organism: Homo sapiens
Source: Harmonizome dataset Hub Proteins Protein-Protein Interactions
Set type: hub protein
Association: protein-hub protein associations from aggregated protein-protein interaction data
Measurement: association by data aggregation
heat shock 70kDa protein 8. This gene encodes a member of the heat shock protein 70 family, which contains both heat-inducible and constitutively expressed members. This protein belongs to the latter group, which are also referred to as heat-shock cognate proteins. It functions as a chaperone, and binds to nascent polypeptides to facilitate correct folding. It also functions as an ATPase in the disassembly of clathrin-coated vesicles during transport of membrane components through the cell. Alternatively spliced transcript variants encoding different isoforms have been found for this gene. [provided by RefSeq, Aug 2011] (NCBI Entrez Gene Database, 3312)
Link: http://www.ncbi.nlm.nih.gov/gene/3312

Genes (178):
NFKB1, GAK, ALDOB, DNAJC3, DYNLL1, IKBKG, RELA, SOD1, CCND1, RPAP1, TM4SF1, HDAC3, MST1R, PPID, CYCS, TCERG1, YWHAG, HNRNPK, VCL, SP1, HCFC1, PPP1R12B, BAG2, CHRM1, UBB,
ABI1, TADA3, BAG1, CCT3, ESR1, ITGB4, RELB, GCH1, TRAF2, CFTR, TAB1, MAP3K7, JAK2, CITED1, NDUFAF1, PHC1, IRS1, NFKBIA, MAP3K8, FBP1, MEN1, SUMO4, HSPA8, MAPK8, POLR3D,
RCC1, COL7A1, IKBKB, REL, NFKBIB, EGFR, DNAJA3, NFKBIE, HDAC10, ACTB, ESR2, HSP90AA1, DNAJB6, NOA1, CENPA, HGS, DNAJA1, MAP1LC3B, TAB2, IL16, TCP1, TBK1, TNFRSF1A, MAPK9, H3-4,
GABARAPL1, PPP1R15A, RIPK3, STMN1, PACSIN2, DLG4, DNAJB1, CLTC, RIPK2, IL7R, GRB2, DPP3, TANK, PACSIN1, IKBKE, MAPT, ERH, RB1, IRAK1, TUBA1A, RNF2, HNRNPD, BAG4, PGR, TRADD,
BRAF, CD40, MAP2K1, FTL, ARRB1, RUVBL1, CDC5L, TRAF6, EPRS1, MME, MAP3K14, BAG6, TSC2, PACSIN3, CXCR4, PCBD1, JUN, SLC2A4, MDM2, RIPK1, SQSTM1, COP1, GAD1, MAP1LC3A, CDK4,
TNFRSF1B, GOT2, GABARAP, RAD52, FANCC, NFAT5, HSPA1A, CDKN1A, APOB, TSSK6, PRKN, GPR37, MAP3K1, PPP1CA, SEC61B, RGS2, UCHL1, CDK11B, SERP1, TRAF1, YWHAZ, PRKACB, MAP3K3, YWHAB, BRCA1,
BRMS1, APP, MAPK10, KCNH2, HSF1, HSPH1, CLTA, GABARAPL2, HSPBP1, BAG3, HTT, RBX1, SUMO2, HIP1, NFKB2, STUB1, RAF1, NLRP12, UBC, YWHAH, GPN1, CTNNB1, ST13, VCP, SF3A2,
TP53, YWHAQ, ARRB2
